TCF15 (transcription factor 15)
Homo sapiens, ChEA3 tissue library, brain

Content: genes co-expressed with the factor in samples of this tissue

Co-expressed genes (300):
E2F6P3, C5orf58, SPATA8, AC010878.3, CTD-2666L21.3, NPIPB6, RPS4XP7, PCDHB7, RAB28P5, CTC-554D6.1, MTCO1P25, RP11-436H11.1, SERBP1P6, TRIB3, CARTPT, GUCY1B2, CIBAR1P1, CFAP100, SDHAP3, HMGN1P15, INHBE, ATF4P4, FRG1BP, RFPL1, RP11-546B8.5,
BORCS8, ONECUT1, KCTD18, PRMT6, AP000281.1, NPIPB15, NXPE1, CIMAP1D, AC005189.6, TMEM234, MRNIP, SPHAR, CLNS1AP1, RIBC1, ST20, DYNLT4, VPREB3, RPL12P42, PTCHD1, RP11-326E7.1, TNNI3, DOK3, ANO7L1, H3P36, CTD-2086L14.1,
PPP3CC, PCBP2, RPL13AP25, AC005822.1, GLI4, BMS1P12, APH1B, EIF1, UBXN1, ASGR1, UBTD2, RPL23AP95, ATF4, STK32C, RP11-101E19.8, NIFKP4, ALMS1P1, TMEM81, AL360294.1, BORCS7, TPT1P14, PPP1R1A, MKNK2, FTH1P12, TRARG1,
EP400, TARS1, CENPP, SC22CB-1E7.1, DPM2, STMN4, RFPL3S, RAP1GAP2, ARHGEF19, KTI12, BEX1, ZSCAN25, RP11-447H19.3, IRF7, PPP1R15A, MCM3AP, CNTNAP3P5, G0S2, LRP2BP, CDK11A, RPL37AP1, CTD-2194F4.2, CLEC3B, STXBP2, LRRC75B,
RP11-466F5.9, LIPT2, HCN3, PDCD6IPP2, RPL29P33, RPUSD3, CITED2, ASB15, AC004953.1, PDCD11, DNAJB6, ZFAND2A, RP4-800G7.2, RGS10, SIPA1L3, BMS1P10, RP11-718B12.1, RP4-614O4.11, NICOL1, KIFC3, RPL17-C18orf32, CTTNBP2NL, TRIM46, NTAQ1, LRCH2,
FAM182B, RP11-603B24.1, ZSCAN32, MICU2, SMS, ASNS, FDX2, CEP20, PPP1R7, GATB, MTCO1P40, AC025750.5, CTD-2036J7.1, GUSBP1, ZNF428, AC073264.10, XBP1, SPTY2D1, RP11-385M4.3, EMILIN2, UGT2B11, RPL5P18, SNAPC2, RP11-529H20.3, PLEKHA8,
RAB1C, RAB33A, PDCD2, RACK1, LAMA2, RP11-574K11.31, CISD3, RFNG, OR7E39P, TLCD2, ARID5A, RSRC1, RP11-451G4.2, TAFA5, RP3-486I3.4, RP11-475C16.1, TSLIG1, EEF1GP5, FAM167A, RPL3P8, RPL12P18, ELAVL3, C17orf75, TIGD4, RP11-490G8.1,
DCTN6, RP11-112J1.1, SIGIRR, TLCD3B, DOC2B, MANEAL, ZCCHC12, TCEAL9, SLC36A1, ZNF205, H2AC25, FBRSL1, SCNM1, MIEF2, FNDC5, DAQB-143M3.10, RP1-37E16.12, CYCSP39, INAFM1, COMMD7, CD24P4, CTC-550B14.1, RAC1, ENY2, RPL12P15,
ABHD17B, NOL10, AMH, TLR3, TMEM87B, EBF3, CBARP, RP11-435I10.4, EMC7, GLRX, UTP6, FAM32A, AP1S2, ZIK1, ZNF600, CARS1, UTP14A, C8orf82, MRPS15, SREK1IP1, RP11-114H7.1, C19orf12, L3MBTL2, MFAP1, ENOX1,
RPL23AP60, KDM4A, CTD-3214H19.4, FADS1, LRFN1, FYN, ADNP2, NUDT17, STARD3NL, SEPTIN6, C1orf52, SRA1, RNF39, CCDC50, FIMP1, HDAC4, STAU1, PGRMC1, RP3-370M22.8, HERC2P5, EPS8L1, PPP4C, BMS1P8, GOLGA1, TMEM25,
HERC2P8, PRDM4, PLEKHH3, CCT8P1, FAU, AC002543.2, ARFRP1, NOC2LP2, ISCA1, NUDT14, DUSP1, RP11-777B9.1, HYPK, PET100, TMEM216, IGBP1, CDC16, NTAN1P2, PARD6G, ATF4P1, ATF4P2, RP11-592N21.1, MBD6, SNX4, LYPLA1P3,
CFDP1, RTN4R, RPS2P46, TFAM, CHD2, ARMC5, THAP2, CHCHD3, DDX19B, SOX13, SPDYE3, RAB3GAP2, SLC25A32, WDR31, SYNM, SCAMP4, MEX3D, GFOD2, GREB1, RP11-69M1.4, EID2B, BRMS1L, FKRP, FBLL1, NSMCE3
